# ZNF219 (zinc finger protein 219)

Organism: Homo sapiens
Source: DoRothEA, low-confidence levels D and E
Confidence scale: A (highest, curated) to E (lowest, predicted from motifs or co-expression)

Confidence E, positive mode of regulation (462):
ABCA3, ABCD1, ABHD17A, ABHD8, ACAP3, ACTR1A, ADAMTS7, ADAT3, ADD1, ADGRL1, ADISSP, AGAP3, AHDC1, AIFM2, AJM1, AKR1C1, AKR1C2, AKT1S1, AKT2, ALDH4A1, ANAPC11, ANKRD9, ANO8, ANTKMT, AP2M1,
APBB1, ARHGEF10L, ARHGEF17, ARHGEF18, ARHGEF40, ARL2, ASPNAT, ATG9A, ATN1, ATP13A2, ATP5F1D, ATP6V0E2, ATP6V1H, AURKAIP1, B3GALT6, B4GALT2, BAD, BAP1, BBLN, BCL2L2, BCL7B, BCL7C, BLOC1S1, BOK, BSG,
BTBD2, BTBD6, C1orf122, C8orf82, CACNA1H, CAMTA2, CAPN1, CC2D1A, CCDC102A, CCDC106, CCDC107, CCDC124, CCDC22, CCDC85B, CCDC92, CCM2, CCNQ, CD151, CD99L2, CELSR2, CENPB, CEP170B, CHCHD10, CHLSN, CIB2,
CIC, CLTB, COMMD9, COMTD1, CORO1B, CRYAB, CTBP1, CTBS, CTIF, CTSD, CTXN1, CUEDC1, CYB561D1, CYB5R3, DAB2IP, DBNDD1, DBNDD2, DDA1, DEAF1, DGAT1, DGKQ, DMAC2, DMPK, DMTN, DNAJC5,
DOHH, DOK1, DRAP1, DTYMK, DVL1, DYNLRB1, E2F1, EMC6, ENDOG, ENTREP3, EPDR1, EPN1, EVA1B, EVI5L, FAAP20, FAM131C, FAM219B, FAM229A, FAM234A, FAM3A, FAM53B, FASTK, FBRS, FBRSL1, FBXL15,
FBXL19, FBXL6, FBXW5, FHOD1, FIZ1, FOXP4, FXR2, GAS2L1, GIPC1, GIT1, GLIS2, GLTPD2, GNA11, GPAA1, GPR137, GPX4, GRK2, HACL2, HAGH, HEXIM1, HIRA, HMG20B, HNRNPA1, HOMER3, HPCAL1,
HSBP1L1, HSD3B7, HSPBP1, IL17RC, ILRUN, IMPA2, INF2, INPPL1, INSYN1, INTS1, IPO13, IQCE, IRF2BP1, ITGA7, ITPK1, JMJD8, JOSD2, JTB, KCNIP3, KCTD15, KCTD2, KIAA2013, KIF1C, KLC2, KLHDC8B,
LAGE3, LAMA5, LAMB2, LASP1, LHPP, LRFN3, LRFN4, LRP3, LRRC8A, LSM10, LTBP3, LYPLA2, LZTS2, MAF1, MAGIX, MANBAL, MAP2K2, MAP3K10, MAP3K11, MAP3K3, MAP7D1, MAPKAP1, MAPRE3, MARCHF2, MARCHF9,
MARK4, MAZ, MBD3, MCRIP2, MED22, MEGF8, MESP1, METRN, MGAT4B, MICALL1, MICOS13, MIGA2, MISP3, MLF2, MLLT1, MLST8, MOB3A, MOSPD3, MPG, MPST, MRAS, MRPL28, MRPS26, MRPS6, MTFR1L,
MTLN, MTSS2, MXD4, MYL6, MYO9B, MYPOP, NAA60, NAT14, NATD1, NCK2, NCKAP5L, NCKIPSD, NDST1, NDUFB7, NDUFS8, NELFB, NF2, NFKBIL1, NME3, NME4, NOP58, NOSIP, NPLOC4, NR1H2, NR2F6,
NT5DC2, NUBP2, NUDT22, NUP58, OAZ1, OBSL1, OGDH, OGFOD3, PACS2, PAK4, PALM, PANK4, PARD6A, PCGF2, PCIF1, PDCD6, PEDS1, PELI3, PEMT, PEX10, PGAP6, PGLS, PGP, PHETA1, PHLDA3,
PIGQ, PIH1D1, PIN1, PINK1, PIP5K1C, PKD1, PKN1, PLCD3, PLPP7, PLPPR2, PMEPA1, PNPLA6, POLD1, POLR2E, POLR2L, POMGNT1, PPM1F, PPP1R12C, PPP1R26, PPP1R3F, PPP2R5B, PPP6R2, PRADC1, PRICKLE3, PRKACA,
PRR7, PRRT3, PSKH1, PSMD9, PTDSS2, PUSL1, PWWP2B, PYGB, RAB11FIP3, RAB1B, RAB34, RABL6, RAI1, RANBP3, RBM38, RBPMS2, RCC1L, REPIN1, RFX1, RIN3, RIPOR1, RMND5B, RNF130, RNF167, RNF208,
RNF216, RNPEPL1, RPS19BP1, RPS6KA4, RPUSD1, RPUSD3, RTL8A, RTL8C, RUSC1, SAMD1, SBF1, SCAF1, SCAMP3, SCAND1, SCARF2, SELENON, SELENOW, SEMA3B, SERTAD1, SHARPIN, SIX5, SLC16A6, SLC25A1, SLC25A11, SLC25A23,
SLC29A4, SLC2A4RG, SLC2A8, SLC33A2, SLC39A13, SLC39A3, SLC4A2, SMG5, SNAPC2, SNAPIN, SNPH, SNTA1, SNX17, SNX21, SOX12, SPR, SRP54, SSH3, SSU72, ST6GALNAC6, STARD3, STK11, STK40, STRN4, STUB1,
STX10, SZRD1, TACC2, TAF6L, TAX1BP3, TBC1D10B, TBC1D13, TBC1D16, TBC1D9B, TBKBP1, TCF3, TESK1, TFEB, TFPT, THAP4, THAP8, THOP1, TIGD5, TLE2, TLE5, TLN2, TMED1, TMEM129, TMEM161A, TMEM184B,
TMEM205, TMEM250, TMEM94, TMUB1, TNRC18, TOLLIP, TOM1L2, TOR2A, TP53I13, TPGS1, TRAPPC3, TRIM8, TRIP6, TRIR, TRMT61A, TSC22D4, TSPAN17, TSPAN9, TSR3, TUSC1, TUSC2, TWIST2, TYRO3, UBAC1, UBE2J2,
UBE2S, UBL4A, UBTD1, UBXN6, UCHL1, UCK1, UNC119, UNC45A, UQCR11, UROD, USF2, VEGFB, VPS4A, VPS51, WDR13, WIPI2, WIZ, YDJC, ZBTB45, ZBTB47, ZBTB7A, ZDHHC3, ZDHHC8, ZNF358, ZNF428,
ZNF467, ZNF48, ZNF503, ZNF524, ZNF579, ZNF628, ZNF668, ZNF768, ZNF771, ZNF853, ZNF865, ZNRF1
